Organism: Bos taurus
Source: Gene Ontology annotations
Aspect: molecular function
Evidence codes: IEA electronic annotation

Genes annotated directly (1):
- RAB26 (RAB26, member RAS oncogene family): enables, IEA

GO term: GMP binding
Binding to GMP, guanosine monophosphate.
Identifier: GO:0019002
Parent terms: is a guanyl ribonucleotide binding; is a anion binding
